Organism: Homo sapiens
Source: Enrichr library UK Biobank GWAS v1
Set type: genes mapped to variants associated with a trait
Resource: https://www.ukbiobank.ac.uk/tag/gwas/

Genes (18):
ALOX15, BACH2, CTPS2, CYP2S1, EHMT2, ERBB3, FOXP1, GABPB2, GIGYF2, HLA-B, HLA-DQA1, IL18R1, IL33, IL33R, IRF4, RPS26, TSLP, ZCCHC2

Set: ICD10 nasal polyp J33
